neuropeptide metabolism variant
Caenorhabditis elegans, WormBase phenotype annotations

Animals exhibit variations in any process that involves the maintenance, biosynthesis or accumulation of signalling peptides in the organism compared to control.

Identifier: WBPhenotype:0001757
Parent terms: is a organism metabolism processing variant
Child terms with annotated genes: neuropeptide processing variant (1)

Genes whose perturbation gives this phenotype (1):
- unc-73 (CRAL-TRIO domain-containing protein;DH domain-containing protein;Rho guanine nucleotide exchange factor 26;Triple functional domain protein): (allele) WBPaper00038528

Further genes annotated to more specific terms (1):
pghm-1
